# GRK2 (G protein-coupled receptor kinase 2)

Organism: Homo sapiens
Source: KEA3, The Kinase Library library
Content: substrates predicted from peptide-array kinase motifs

Predicted substrates (696):
AATF, ADCY9, ADNP, ADRA2A, AFF4, AHCTF1, AKAP12, AKR1C3, ALKBH5, ALMS1, ANAPC5, ANK2, ANK3, ANKHD1, ANKRD11, ANKRD26, ANLN, ANTXR1, ANXA2, APP, AREL1, ARFIP1, ARHGAP9, ARHGDIA, ARHGEF26,
ARID4A, ARID4B, ATAD5, ATF7IP, ATG2B, ATG9A, ATN1, ATRX, AZI2, BASP1, BAZ1B, BAZ2A, BAZ2B, BCL2L13, BCL6, BCLAF1, BECN1, BICD2, BIRC6, BIVM-ERCC5, BMS1, BOD1L1, BPTF, BRCA1, BRF1,
BRMS1, BRPF1, BRWD1, BTK, BZW1, BZW2, CA9, CABIN1, CALD1, CAMSAP1, CAMSAP2, CAST, CASZ1, CAVIN4, CBL, CC2D1A, CCDC138, CCDC18, CCDC82, CCDC97, CCNF, CCNH, CDC34, CDC37, CDC37L1,
CDC42EP4, CDC45, CDCA7L, CDK11A, CDK11B, CDKAL1, CDV3, CEBPZ, CENPC, CENPF, CEP170, CEP170B, CEP43, CEP57, CERS2, CHD2, CHD3, CHD4, CHD6, CHD7, CHD8, CHD9, CHM, CHRAC1, CHRDL2,
CHRM2, CIC, CLASP1, CLASP2, CLGN, CLIC1, CLIC4, CLNS1A, CLPX, CLSPN, CLUH, CMYA5, CNTROB, CPD, CPLX1, CPSF3, CRAMP1, CREB1, CRYBG1, CTDP1, CTNNA2, CTR9, CWF19L2, DAPP1, DBF4,
DCAF8, DCTN1, DDX21, DDX50, DDX55, DEK, DENND2B, DGCR8, DHX16, DHX57, DIDO1, DIS3L2, DMTF1, DNAJC2, DNTTIP2, DPF3, DYNC2I1, EEF1B2, EHD2, EIF1AD, EIF2B5, EIF3B, EIF3C, EIF3CL, EIF4G1,
EIF4G2, EIF4G3, EIF5, EIF5B, EIPR1, ENTR1, ERBIN, ERCC5, ERCC6, ERCC6L, ERICH4, ESF1, EVA1B, EXO1, EXOSC7, EZR, F5, FAM13A, FAM169A, FAM174B, FAM174C, FAM177A1, FANCB, FANCD2, FBP2,
FBXO46, FBXO9, FLVCR2, FMR1, FNBP1, FRA10AC1, FRMD3, FRMD5, FSD2, FTO, FTSJ3, FURIN, FXR1, FXYD1, FYB1, G3BP2, GAK, GCFC2, GCOM1, GCSAML, GEMIN5, GEMIN8, GGNBP2, GIGYF2, GNL1,
GNL2, GOLGB1, GOLM2, GPAM, GPATCH11, GPATCH2, GPATCH4, GPN1, GRAMD2B, GREM1, GTF2F1, GTF2I, GTF3C1, GTF3C4, HDAC1, HDAC2, HDAC5, HDGF, HDGFL2, HIRIP3, HJURP, HMGA2, HNRNPC, HNRNPDL, HNRNPUL2,
HP1BP3, HPS5, HRC, HS1BP3, HSD17B13, HSP90B1, HTATSF1, IFI16, IFT38, IGF2R, IGFBP5, IKBKB, ILF2, INF2, ING1, INO80, INTS1, IPO8, IRAG1, IRS1, IRS4, ISY1, IWS1, JRKL, KANSL2,
KAT6A, KCNE5, KDM1A, KDM2B, KDM4C, KDR, KIAA1328, KIDINS220, KIF14, KIF2A, KLHDC4, KPNA4, KRI1, KTI12, LARP1, LAT2, LCP2, LDB1, LEO1, LIG1, LIN37, LMBRD1, LOC102724159, LRBA, LRRC66,
LRRFIP1, LTV1, MAGED4, MAGED4B, MAP1A, MAP1B, MAP2, MAP4, MAPK1IP1L, MAPKBP1, MARCHF7, MBP, MCCC1, MCM3, MCRS1, MCTP2, MDC1, MDM2, MDN1, MECP2, MED1, MFAP1, MGA, MIER1, MIER2,
MIER3, MIS18BP1, MLH1, MLLT1, MLPH, MLXIP, MPHOSPH10, MRE11, MRPL1, MRPS27, MRTO4, MSH6, MSL3, MTRES1, MYBBP1A, MYBL2, MYBPC1, MYH11, MYH6, MYH7, MYLK, MYOM1, MYOM2, NAP1L1, NAP1L4,
NAPG, NASP, NBAS, NCAM1, NCAPD2, NEBL, NECTIN4, NEK1, NEK3, NEMF, NES, NEXN, NFAT5, NFIX, NFKBIA, NHS, NIN, NIPBL, NKAP, NKX2-2, NOA1, NOC2L, NOL10, NOL12, NOL8,
NOL9, NOLC1, NOM1, NOP2, NOP58, NPHP1, NPM1, NPM3, NRBP2, NSFL1C, NUCKS1, NUCLEOLIN, NUP98, NUPR1, OCLN, OCRL, OFD1, OSBPL10, OSBPL3, OSTF1, OTUD4, PABPC1L2A, PABPC1L2B, PACSIN3, PAGR1,
PALM2AKAP2, PALM3, PAM, PAPOLA, PATJ, PAX3, PAX7, PAXBP1, PBK, PBRM1, PCLO, PCM1, PCNA, PCNP, PDCD11, PDCL, PDE4D, PDXDC1, PDZD8, PES1, PEX14, PEX19, PGRMC1, PGRMC2, PHF14,
PHF6, PHIP, PHLDB1, PHLDB2, PHRF1, PIEZO2, PIK3C3, PIK3R1, PJA1, PJA2, PLAGL2, PLCG1, PLEKHG1, PLPP1, PNMA2, PODXL2, POGZ, POLR2E, POLR2M, POLR3GL, POP1, POP5, POR, POU2F1, PPFIBP1,
PPIP5K2, PPP1R12A, PPP1R15B, PPP1R1B, PPP4R3B, PRDM16, PRDM4, PRKAA1, PRKD3, PRKDC, PRPF3, PRPF38A, PRR12, PRRC2C, PSEN2, PSMA3, PTGES3, PTK2, PTPN23, PTPRCAP, PWP2, QSER1, RAB11FIP1, RAB20, RABGAP1L,
RANBP2, RANBP3, RAPH1, RBBP5, RBBP6, RBBP8, RBM15, RBM25, RBM33, RBM34, RBPJ, RCN2, RCOR1, RELA, RETREG2, RETREG3, RFX3, RGPD1, RGPD2, RGPD3, RGPD4, RIC8A, RIF1, RILP, RIOK1,
RIPK4, RNF139, RNF213, RNF4, RPL22L1, RPLP0, RPLP1, RPLP2, RPRD2, RPS6KB2, RREB1, RRM2B, RRP1B, RRP9, RSF1, RSRC1, RTN2, RUBCN, SAAL1, SAFB, SAFB2, SALL2, SAP30BP, SART1, SBF1,
SBF2, SCAF8, SCAMP3, SCFD1, SCG2, SCRIB, SEC22B, SEC61A1, SEC62, SEC63, SEL1L, SEMA4C, SEMA4D, SENP6, SEPTIN9, SERINC1, SET, SETD1B, SF3A1, SF3B2, SFSWAP, SHCBP1, SHROOM2, SHTN1, SIX5,
SKA3, SLC12A4, SLC12A7, SLC16A1, SLC35A5, SLC35C1, SLC38A12, SLC38A2, SLC4A2, SLC6A15, SLC7A6OS, SLC9A5, SLC9A7, SLF2, SLU7, SMARCA2, SMARCA4, SMARCAD1, SMARCC1, SMARCC2, SMC1A, SMG6, SMTNL2, SNAPC5, SNIP1,
SNN, SNRNP200, SNRNP70, SNX19, SOX13, SPAG1, SPAG9, SPARCL1, SPECC1L, SPTLC3, SRCAP, SRRM1, SSRP1, ST13, STBD1, STIMATE, STIMATE-MUSTN1, STK26, STK3, STK4, STRBP, STRN, STRN4, SUDS3, SUN1,
SUPT16H, SUPT6H, SVIL, SYAP1, SYNE2, SYNPO2, SYTL2, TACC1, TANK, TAOK3, TBC1D2B, TBX2, TCEAL5, TCF3, TCOF1, TERF2, TFIP11, TFPT, THOC5, THRAP3, TICRR, TJP1, TMEM115, TMEM51, TMPO,
TMX1, TMX4, TOP2A, TOP2B, TOPBP1, TOR1AIP1, TP53BP1, TPMT, TPR, TRIM36, TRIP12, TRIP4, TRMT112, TRPC3, TRPC6, TRRAP, TSC1, TSR1, TTBK2, TTC4, TTF1, TTN, TUBA1A, TUBA1B, TUBA1C,
TUBB1, TUBB3, TXLNG, TYSND1, U2SURP, UBE2R2, UBR4, UBR5, UBTF, UGDH, URI1, USO1, USP1, USP14, USP15, USP16, USP20, USP34, USP39, USP47, UTP18, UTP20, UTP3, UVSSA, VCP,
VHL, VPS35L, VPS50, VPS53, VTN, WASF2, WASHC2A, WASHC2C, WASHC3, WBP11, WDHD1, WDR43, WDR44, WDR75, WWC2, XPC, XPO4, XRCC1, XRCC6, XRN1, YBX3, YLPM1, ZBTB3, ZBTB35, ZBTB37,
ZBTB7A, ZC3H15, ZC3H18, ZC3H8, ZCRB1, ZCWPW1, ZDBF2, ZEB1, ZEB2, ZFC3H1, ZFP62, ZNF202, ZNF24, ZNF276, ZNF420, ZNF608, ZNF638, ZNF644, ZNF652, ZNF768, ZRANB2
